CSL-Notch-Mastermind transcription factor complex
Drosophila melanogaster, Gene Ontology annotations

A DNA-binding transcription factor complex consisting of CSL and mastermind proteins in complex with the cleaved, intracellular domain of Notch. It is required for both repression and activation of Notch target genes.

Identifier: GO:1990433
Synonyms: CSL-NotchIC-MASTERMIND complex
Parent terms: is a RNA polymerase II transcription regulator complex
Aspect: cellular component
Evidence codes: IDA direct assay; IEA electronic annotation; IPI physical interaction

Genes annotated directly (3):
- N (Notch): part of, IDA PMID:11390662; IPI PMID:21737682; IPI with mam, Su(H) PMID:21737682; IDA PMID:25650119; 2 more
- Su(H) (Suppressor of Hairless): part of, IDA PMID:11390662; IPI PMID:21737682; IPI with mam, N PMID:21737682; IDA PMID:25650119; 1 more
- mam (mastermind): part of, IDA PMID:11390662; IPI PMID:21737682; IPI with N, Su(H) PMID:21737682; IDA PMID:25650119; 1 more
